Organism: Drosophila melanogaster
Source: Gene Ontology annotations
Aspect: biological process
Evidence codes: IBA biological aspect of ancestor

Genes annotated directly (1):
- Nop60B (Nucleolar protein at 60B): involved in, IBA

GO term: box H/ACA sno(s)RNA 3'-end processing
Any process involved in forming the mature 3' end of a box H/ACA RNA molecule.
Identifier: GO:0000495
Synonyms: box H/ACA RNA 3' end processing
Parent terms: is a sno(s)RNA 3'-end processing; is a box H/ACA sno(s)RNA processing
